Organism: Mus musculus
Source: miEAA, GO Annotations indirect mature

microRNAs (3):
- mmu-miR-107-3p
- mmu-miR-34b-5p
- mmu-miR-195a-5p

microRNA set: FBXO family protein binding (GO:0098770)
